Organism: Homo sapiens
Source: Harmonizome dataset PFOCR Pathway Figure Associations 2023
Set type: pathway

Genes (13):
- FOS (Fos proto-oncogene, AP-1 transcription factor subunit)
- CD4 (CD4 molecule)
- ORAI3 (ORAI calcium release-activated calcium modulator 3)
- FYN (FYN proto-oncogene, Src family tyrosine kinase)
- CDC42 (cell division cycle 42)
- LAT (linker for activation of T cells)
- LCK (LCK proto-oncogene, Src family tyrosine kinase)
- ORAI2 (ORAI calcium release-activated calcium modulator 2)
- CD28 (CD28 molecule)
- ORAI1 (ORAI calcium release-activated calcium modulator 1)
- GRB2 (growth factor receptor bound protein 2)
- IL2 (interleukin 2)
- STIM1 (stromal interaction molecule 1)

Set: PMC2774854__F1
Schematic overview about TCR-dependent signalling pathways (Pathway Figure Optical Character Recognition, )
Study: PMC2774854
Link: https://pfocr.wikipathways.org/figures/PMC2774854__F1.html
